# Fukuyama type muscular dystrophy

Organism: Homo sapiens
Source: Enrichr library Rare Diseases AutoRIF ARCHS4 Predictions
Set type: genes associated with a disease
Resource: https://amp.pharm.mssm.edu/geneshot/

Genes (200):
ABCA2 ABL1 ABR ACAP3 ADCY6 ADD1 ADGRA2 ADGRB2 AGAP3 AKT1S1 ANKRD52 AP3D1 APP ARHGAP35 ARHGEF11 ARHGEF17 ARHGEF25 ATN1 ATP2A2 ATRN BCAR1 BCL2L2 BOK CAPNS1 CAVIN1
CD151 CD248 CD276 CD81 CDC42BPB CDC42EP1 CDK16 CENPB CEP170B CERCAM CHPF CLIP2 CLPTM1 CNOT12 CNTNAP1 COL16A1 COL5A1 COL6A1 COL6A2 CRTAP CSRP1 CTIF CUEDC1 CYB5R3 CYTH3
DAAM2 DAB2IP DAPK3 DCTN1 DKK3 DNAJB2 DVL1 DYNC1H1 EFEMP2 EHD2 EMILIN1 EPAS1 EPN1 EVC FAM168A FAM20C FBLN2 FGFRL1 FKBP10 GAS6 GDI1 GIPC1 GNA11 GNB1 GPC1
GPR107 GRINA H6PD HDLBP HTRA1 INF2 ITGB5 JCAD KANK2 KIF1C KIRREL1 KLC2 LAMB1 LAMB2 LAMC1 LAMP1 LPAR1 LRP1 LRP3 LSS LTBP2 LYNX1 LZTS2 MAN1B1 MAP1A
MAP4 MAP7D1 MEGF8 MINK1 MLLT1 MMP14 MPRIP MRAS MRC2 MTSS2 MXRA7 MXRA8 MYO1C NACC2 NAGLU NBL1 NCOR2 NCS1 NDRG2 NDST1 NFE2L1 NFIC NFIX NIBAN2 NID1
NLGN2 NOMO1 NUCB1 OGDH P4HB PARVA PCDHGC3 PDE4DIP PDGFRB PHLDB1 PIP5K1C PKD1 PLEKHM2 PLOD1 PLXNA1 PLXNB2 PLXNB3 PPARD PRKACA PTMS PTPA PTPN23 PXDC1 RAB11FIP5 RCN3
RPS6KA2 RRBP1 RUSC2 SASH1 SBF1 SCAF1 SCARA3 SCARF2 SCYL1 SDF4 SEC61A1 SELENON SERPINH1 SH3PXD2A SH3PXD2B SKI SLC12A4 SLC25A23 SLC39A13 SLC39A7 SLC4A2 SMTN SNX33 SORBS3 SORT1
SPTAN1 SPTBN1 SYDE1 TAOK2 TBC1D9B TEF THRA THY1 TIMP2 TMEM184B TMEM63B TNPO2 TNS2 TNS3 TOM1L2 TRIO TSPAN4 TSPAN9 TTYH3 VASN ZBTB47 ZC3H7B ZCCHC24 ZHX3 ZNF358
